Gastric lymphoma
Homo sapiens, DisGeNET, all sources

UMLS: C0349532
Class: Neoplastic Process

Score 0.1 to 0.3 (1):
BCL10

Score below 0.1, mostly text-mined (23):
BCL6 CDKN2A MYC TP53 MALT1 H3P10 ALK BIRC3 FAS ATM BCL2 CDH1 MSH6 JAK2 MLH1 MYD88 PCNA TRBV20OR9-2 TLR4 CRBN MAP3K20 NOD2 MIR203A
